Compounds and their targets, DGIdb
Organism: Homo sapiens
Each line gives the genes, then the name.

ACHE (TTD); BCHE (TTD) -> PMID29757691-Compound-8b
ACHE (TTD); BCHE (TTD) -> Decyle nelycorine dibromo salt derivative 1
ACHE (TTD); BCHE (TTD) -> PMID29757691-Compound-10
ACHE (TTD); BCHE (TTD) -> PMID29757691-Compound-2a
ACHE (TTD); BCHE (TTD) -> PMID29757691-Compound-8d
ACHE (TTD); BCHE (TTD) -> Quinazoline alkaloid derivative 1
ACHE (TTD); BCHE (TTD); MAOA (TTD) -> Tetra-hydro-isoquinoline derivative 3
ACHE (TTD); BCHE (TTD); MAOA (TTD) -> Tetra-hydro-isoquinoline derivative 2
ACHE (TTD); BCHE (TTD); MAOA (TTD) -> Tetra-hydro-isoquinoline derivative 4
ACHE (TTD); BCHE (TTD); MAOA (TTD) -> Tetra-hydro-isoquinoline derivative 1
ACHE (TTD); MAOA (TTD) -> PMID29757691-Compound-4
ACHE (TTD); MAOA (TTD) -> Desoxypeganine
ACHE (TTD); SLC6A2 (TTD) -> SURONACRINE MALEATE
ACHE (TdgClinicalTrial) -> DEBIO-9902 SR
ACHE (TdgClinicalTrial) -> ACOTIAMIDE
ACHE (TdgClinicalTrial) -> RECOMBINANT PEGYLATED ACETYLCHOLINESTERASE
ACHE (activator; ChEMBL, TTD) -> PRALIDOXIME CHLORIDE
ACHE (inhibitor; ChEMBL) -> PHYSOSTIGMINE SALICYLATE
ACHE (inhibitor; ChEMBL) -> EDROPHONIUM CHLORIDE
ACHE (inhibitor; ChEMBL) -> AMBENONIUM CHLORIDE
ACHE (inhibitor; ChEMBL) -> DISTIGMINE
ACHE (inhibitor; ChEMBL) -> HEXAFLUORENIUM BROMIDE
ACHE (inhibitor; ChEMBL) -> DONEPEZIL HYDROCHLORIDE
ACHE (inhibitor; ChEMBL) -> ECHOTHIOPHATE
ACHE (inhibitor; ChEMBL); BCHE (inhibitor; ChEMBL) -> PROPANIDID
ACHE (inhibitor; ChEMBL, TEND, TTD, TdgClinicalTrial); BCHE (TEND, TdgClinicalTrial) -> DEMECARIUM BROMIDE
ACHE (inhibitor; ChEMBL, TTD) -> ACOTIAMIDE HYDROCHLORIDE
ACHE (inhibitor; ChEMBL, TTD); BCHE (TEND, TdgClinicalTrial) -> ECHOTHIOPHATE IODIDE
ACHE (inhibitor; ChEMBL, TTD, TdgClinicalTrial) -> HUPERZINE A
ACHE (inhibitor; DTC, GuideToPharmacology) -> PRALIDOXIME CATION
ACHE (inhibitor; GuideToPharmacology) -> ECOTHIOPATE
ACHE (inhibitor; GuideToPharmacology) -> DONECOPRIDE
ACHE (inhibitor; GuideToPharmacology); EHMT2 (DTC) -> BW284C51
ACHE (inhibitor; GuideToPharmacology, TEND, TTD, TdgClinicalTrial) -> EDROPHONIUM CATION
ACKR1 (TTD) -> AQ-13
ACKR3 (agonist; GuideToPharmacology) -> TC14012
ACKR3 (agonist; GuideToPharmacology); CCR3 (inhibitor; GuideToPharmacology); CXCR3 (agonist; GuideToPharmacology) -> CXCL11
ACKR3 (agonist; GuideToPharmacology); CXCR4 (agonist; GuideToPharmacology); CXCR3 (agonist; GuideToPharmacology) -> CXCL12α
ACLY (inhibitor; ChEMBL, GuideToPharmacology, TTD) -> BEMPEDOIC ACID
ACLY (inhibitor; GuideToPharmacology) -> NDI-091143
